Organism: Homo sapiens
Source: GenCC gene-disease validity submissions

Genes (1):
- HSD3B7 (hydroxy-delta-5-steroid dehydrogenase, 3 beta- and steroid delta-isomerase 7): definitive (autosomal recessive, ClinGen) PMID:11067870 PMID:12679481; strong (autosomal recessive, Labcorp Genetics (formerly Invitae)) PMID:12679481; supportive (autosomal recessive, Orphanet) PMID:12679481; definitive (autosomal recessive, G2P); 1 more

Disease: congenital bile acid synthesis defect 1
Identifier: MONDO:0011906
